# superoxide-generating NADPH oxidase activator activity

Organism: Rattus norvegicus
Source: Gene Ontology annotations
Aspect: molecular function
Evidence codes: IBA biological aspect of ancestor; IDA direct assay; IEA electronic annotation; ISO sequence orthology; ISS sequence or structural similarity

Binds to and increases the activity of the enzyme superoxide-generating NADPH oxidase.

Genes annotated directly (7):
- Ncf1 (neutrophil cytosolic factor 1): enables, IDA PMID:16040349; IEA; IBA; ISO
- Ncf2 (neutrophil cytosolic factor 2): enables, IEA; IBA; ISO
- Ncf4 (neutrophil cytosolic factor 4): enables, IEA; ISO
- Noxa1 (NADPH oxidase activator 1): enables, ISS; IBA; IEA; ISO
- Noxo1 (NADPH oxidase organizer 1): enables, IBA; IEA; ISO
- Pdgfb (platelet derived growth factor subunit B): enables, ISS; ISO
- Sh3pxd2b (SH3 and PX domains 2B): enables, IBA

Identifier: GO:0016176
Parent terms: is a enzyme activator activity
